# Diamond-Blackfan anemia 18

Organism: Danio rerio
Source: Alliance of Genome Resources disease annotations
Evidence codes: IEA electronic annotation

A Diamond-Blackfan anemia that has material basis in heterozygous mutation in the RPL18 gene on chromosome 19q13.33.

Associated genes (1):
- rpl18 (ribosomal protein L18): implicated via orthology, IEA based on RPL18 (Hsa)

Identifier: DOID:0111896
Synonyms: DBA18; RPL18-RELATED CONDITION; RPL18-related Diamond-Blackfan anemia
Parent terms: is a autosomal dominant disease; is a Diamond-Blackfan anemia
